Organism: Homo sapiens
Source: ChEA3 tissue library, prostate
Content: genes co-expressed with the factor in samples of this tissue

Co-expressed genes (300):
ADK, IKBIP, MRPS10, CHRAC1, RBBP8, S100A16, YWHAH, SERPINB8, TNFRSF12A, NXT1, NRBF2, PLP2, RGS20, VDAC2, PLEK2, SNX24, FJX1, EMC8, MYL12B, PANX1, PWP1, RGS19, RAB32, UBASH3B, CDCA4,
PSMG1, FAM24B, TFDP1, ARL6IP6, COTL1, PSMB7, MED10, DUSP14, PPP4R1, SLC25A43, GLRX3, ARPC1B, DTD1, MRPL13, FTSJ1, TRMT6, PSMD14, GGH, PFN1, ANXA2, GSTO1, RAE1, TXN, GLA, DERA,
TUBA1C, PFDN1, PLS3, IER3, PYGL, ANXA5, CCT5, CYRIB, EIF6, EIF2S2, ERLIN1, RAN, ETV5, PHLDA1, NUDCD1, NIP7, CISD1, CTNNAL1, PSMB6, CDCP1, NEDD1, SNX6, C19orf33, KIF23, TXNDC9,
CLP1, CBFB, CEP55, MELK, DNAJC9, RAB5IF, GPR39, PSMD2, SFR1, PMAIP1, RECQL, PSMA7, AVPI1, PSMG2, MYL12A, CAV2, EHD4, UBTD1, TPBG, ELF4, RRP36, HMSD, LGALS1, CBR1, TPM3,
NOC3L, C1GALT1, CLIC1, TPD52L2, SLC20A1, AGPS, SH3KBP1, MRPL39, MB21D2, HYLS1, SRI, THG1L, AURKA, CHCHD3, PSMD11, IL18, PKM, SEPTIN10, ABT1, BUB3, PRMT3, CPSF3, DUSP12, AVEN, EMP3,
STK17A, NCEH1, RRP1B, NAGS, PDCD10, CKS1B, HCCS, TES, NUDT5, TAX1BP3, RAP2C, DMKN, PPP1R14B, S100A10, TOR1A, OCIAD2, HMGA1, GARS1, NT5C, MIMS1, PSMC1, PTDSS1, PHF19, ACSL4, NIPA2,
RPSAP52, TOMM34, ANXA7, DPM1, DRAP1, CAPN2, MTHFD1L, PLIN3, PPIL1, DGUOK, FXYD5, GPX8, LRRC59, TFPI2, UHRF1, TEX30, NUP37, SLC31A2, ZFR, EIF2S1, RHEB, DTYMK, NEIL3, PRNP, DNTTIP1,
HKDC1, EMC4, CARD19, SCRN1, FRMD5, RFWD3, CDCA7, SPHK1, LRR1, KPNA2, TRIP13, CIAPIN1, MCUB, ANLN, UPP1, OSBPL3, SBDSP1, OGFOD1, CDYL, AKR1B1, AP3S1, CLTA, TMX1, METTL4, PSMA3,
DDX39A, LAPTM4B, EFTUD2, RHEBL1, TUBB6, UTP4, LSM12, VEGFC, RAC1, MT2A, MRPL14, PFDN2, KPNA3, CDKN3, MSH2, ITPA, DCBLD2, EXOC2, DIMT1, RAP1GDS1, CIP2A, PHLDA2, ERO1A, HTATIP2, PHB1,
TPX2, PFKP, XRCC4, PPM1G, TXNDC17, AGPAT2, CLMB, EPHA2, TAF2, DEPDC7, DPY19L1, MIS18A, MTHFD2, LDHA, AMIGO2, GOLT1B, AJUBA, ITGA3, PROCR, ITGB1, BID, MALSU1, HROB, MED21, BAK1,
UBLCP1, BLOC1S2, PARP2, EXT1, ZBTB2, OSGIN2, PTTG1, CTNNBL1, RND3, TMEM267, POLE2, MED30, NSDHL, ULBP3, SPDL1, OAT, E2F7, TFB1M, PSMA2, ABCF2, CCDC85B, MNAT1, G0S2, ARL2BP, PRSS3,
PPP2CA, CDC26, AIFM2, EXOSC8, POLD3, ALKBH1, MGME1, CDC123, CDK7, MTCL1, ANXA3, RANBP1, WDR4, KATNA1, MYBL1, LMNB2, ENO1, BIRC5, HOMER3, PSMA6, VCF1, UBE2D2, RIN1, ACTL6A, VAPA

Transcription factor: MSANTD3 (Myb/SANT DNA binding domain containing 3)
